ZNRD1-AS1
Homo sapiens, miEAA, NPInter mature

microRNAs (13):
- hsa-miR-370-3p
- hsa-miR-1197
- hsa-miR-182-3p
- hsa-miR-361-3p
- hsa-miR-5688
- hsa-miR-582-3p
- hsa-miR-668-3p
- hsa-miR-495-3p
- hsa-miR-323a-3p
- hsa-miR-212-5p
- hsa-miR-132-3p
- hsa-miR-106a-3p
- hsa-miR-224-5p
